# arrhythmogenic right ventricular cardiomyopathy

Organism: Homo sapiens
Source: Alliance of Genome Resources disease annotations
Evidence codes: IAGP association of genotype and phenotype; IDA direct assay; IEA electronic annotation; IEP expression pattern; IMP mutant phenotype

An intrinsic cardiomyopathy that is characterized by hypokinetic areas involving the free wall of the right ventricle, with fibrofatty replacement of the right ventricular myocardium, with associated arrhythmias originating in the right ventricle and limited or no involvement of the left ventricle.

Associated genes (20):
- ACTN2 (actinin alpha 2): implicated, IAGP PMID:11078270
- CDH2 (cadherin 2): implicated, IAGP PMID:28280076; IAGP PMID:28326674
- DES (desmin): implicated, IAGP PMID:29212896
- DSC1 (desmocollin 1): implicated via orthology, IEA based on dsc2l (Dre)
- DSC2 (desmocollin 2): implicated via orthology, IEA based on dsc2l (Dre) | implicated, IAGP PMID:25497880 | marker, IEP PMID:24086444
- DSC3 (desmocollin 3): implicated via orthology, IEA based on dsc2l (Dre)
- DSG2 (desmoglein 2): implicated via orthology, IEA based on Dsg2 (Mmu) | implicated, IAGP PMID:30454721; IDA PMID:30239670; IMP PMID:30304392 | marker, IEP PMID:24086444
- DSP (desmoplakin): implicated, IAGP PMID:12875771
- GJA1 (gap junction protein alpha 1): marker, IEP PMID:23178689; IEP PMID:26850880
- IL6R (interleukin 6 receptor): marker, IEP PMID:21859801
- JUP (junction plakoglobin): marker, IEP PMID:23178689
- LMNA (lamin A/C): implicated, IAGP PMID:25837155
- MIR320A (microRNA 320a): marker, IEP PMID:28684747
- PDLIM3 (PDZ and LIM domain 3): implicated via orthology, IEA based on Pdlim3 (Mmu)
- PKP2 (plakophilin 2): implicated, IAGP PMID:15489853; IAGP PMID:16567567
- PPP1R13L (protein phosphatase 1 regulatory subunit 13 like): implicated via orthology, IEA based on Ppp1r13l (Mmu)
- RYR2 (ryanodine receptor 2): implicated, IAGP PMID:11159936; IAGP PMID:8589694
- SCN5A (sodium voltage-gated channel alpha subunit 5): marker, IEP PMID:23178689
- TGFB3 (transforming growth factor beta 3): implicated, IAGP PMID:7951245
- TMEM43 (transmembrane protein 43): implicated, IAGP PMID:10631146

Further genes annotated to more specific terms (4):
CTNNA3, LDB3, RPSA, RPSA2

Identifier: DOID:0050431
Synonyms: Arrhythmogenic Right Ventricular Cardiomyopathy Dysplasia; Arrhythmogenic Right Ventricular Dysplasia; ARVC; ARVD; ARVD-C; CARDIOMYOPATHY, ARVC
Parent terms: is a intrinsic cardiomyopathy; is a congenital heart disease
Child terms with annotated genes: catecholaminergic polymorphic ventricular tachycardia 1 (1); myofibrillar myopathy 1 (2); Naxos disease (2); arrhythmogenic right ventricular dysplasia 14 (1); arrhythmogenic right ventricular dysplasia 1 (1); arrhythmogenic right ventricular dysplasia 5 (3); arrhythmogenic right ventricular dysplasia 8 (1); arrhythmogenic right ventricular dysplasia 9 (1); arrhythmogenic right ventricular dysplasia 10 (1); arrhythmogenic right ventricular dysplasia 11 (1); arrhythmogenic right ventricular dysplasia 12 (1); arrhythmogenic right ventricular dysplasia 13 (1)
